Cornelia de Lange syndrome 4
Homo sapiens, Rat Genome Database disease ontology annotations

A Cornelia de Lange syndrome that has material basis in heterozygous mutation in the RAD21 gene, which encodes a component of the cohesin complex, on chromosome 8q24.

Identifier: DOID:0080508
Synonyms: CDLS4; Cornelia de Lange syndrome 4 with or without midline brain defects
Parent terms: is a autosomal dominant disease; is a Cornelia de Lange syndrome
Evidence codes: IAGP association of genotype and phenotype

Genes annotated directly (1):
- RAD21 (RAD21 cohesin complex component): IAGP from ClinVar; IAGP from OMIM; IAGP from ClinVar PMID:16199547; 8 more
